# PMC8020666-pnas.2015855118.sd09.xlsx-LPS 24 Chimp DRSG higherRes-Ensemble Gene Id IRF6

Organism: Homo sapiens
Source: Enrichr library Rummagene transcription factors
Set type: gene sets mined from supplementary tables of open-access papers
Resource: https://rummagene.com/

Genes (197):
ADAT1, AGPAT2, AGR2, ANGPT4, ANKRD9, ANXA5, APBB2, ARG1, ARHGEF17, ARHGEF19, ARHGEF4, ATP2C2, B4GALNT3, BAIAP3, BCAS1, BFSP2, CADM4, CARD19, CATIP, CCDC170, CCNA1, CD163, CD22, CD33, CD48,
CDK5R1, CENPU, CHGB, CILP2, CLPB, CLSPN, CNGA4, COL13A1, COL18A1, CORO2B, CPM, CR2, CRACDL, CRISPLD2, CST3, CTSD, CYB5R3, CYGB, DAB2, DCTPP1, DDAH2, DHRS2, DNAAF3, DSE, EAF2,
ELAPOR1, ELF4, ENO2, EPB41L3, EPHB4, EPHB6, FAM110A, FAM114A1, FAM53B, FHIP1B, FIGN, GAK, GALE, GALM, GCLC, GDE1, GNAL, GPAT4, GRK4, GUCY2C, HAUS4, HNRNPLL, HPCAL1, HRH2, KDM1B,
KIAA0930, KISS1R, KREMEN1, LDHD, LDLRAD3, LFNG, LGALS1, LGALS2, LIPN, LMO2, LPCAT1, LRRC20, LTF, LYNX1, LYNX1-SLURP2, MAML3, MAN2A2, MAP1LC3B, MAP1LC3B2, MAPK15, MBOAT1, MEI1, MPPE1, MSANTD1, MYO9B,
NAGS, NDST1, NEK6, NHS, NLN, NNMT, NSFL1C, NSUN7, NXN, OR52M1, OR7C1, OR7C2, P4HA3, PAQR4, PAQR5, PARD3B, PARVG, PDK3, PIGK, PIP4P2, PKD2L1, PKMYT1, PLBD1, PLCG2, PLD2,
PLXDC2, PLXNC1, PNKD, PPBP, PPL, PRCD, PRDM8, PRKAR2A, PRKDC, PRLR, PROCR, PSMB7, PTPMT1, RAB15, RAB5IF, RAP1GAP, RASSF3, RCL1, RFLNB, RGS10, RHBDL3, RHOBTB3, RHOJ, RPH3AL, RTKN2,
S100A11, SCARB1, SCN9A, SERPINB10, SGMS2, SH2D3C, SH3TC1, SIGLEC6, SKAP2, SLC11A1, SLC12A3, SLC15A2, SLC30A4, SLC35A2, SLC36A4, SLC49A3, SLC68A1, SLC9A1, SPATA13, SRGAP3, ST6GALNAC5, STX1B, STXBP5, SYT8, TCAIM,
TEX101, THSD4, TIMD4, TMC5, TMCC3, TMEM131L, TMEM231, TNFRSF12A, TNK2, TNNI3, TOGARAM2, TP53INP2, TPRA1, TSPAN13, UBE2F, UNC5B, UPK3A, UPP1, VCL, VPS18, ZCCHC24, ZNF365

Study: PMC8020666
